caspase
Homo sapiens, Harmonizome dataset GeneRIF Biological Term Annotations

Set type: biological term
Association: gene-biological term associations from literature-supported statements describing functions of genes
Measurement: association by literature curation

Genes (311):
GMEB1, NOTCH1, RAD51, PINX1, PPL, BCL2A1, FHIT, BIRC2, IGF1, CASP4, TRAF6, CASP12, MINDY3, MIR30C1, CASP10, TGFB1, SRSF1, IER3, NOD1, HTT, NLRC4, APAF1, PIK3CG, HSPB2, NEWENTRY,
PRKAA1, BAX, TNFSF10, PRDX6, RASA1, NLRC5, CTSL, APP, CTTN, PSEN1, TRPM2, RXRA, GZMK, PAK2, PRPS1, JUNB, MIR30B, TP53INP1, FAS, PRKN, PSMB9, PECAM1, BUB1B, EDA2R, GPLD1,
ENDOG, VRK2, BAD, XIAP, ATG5, EIF4A1, NLRP10, BCL2, BBC3, TP63, ATG16L1, ALK, LGALS3, FANCC, GZMB, KRT18, GSN, CARD9, CEACAM1, SREBF2, MFN1, MAPK3, TLR4, CD40LG, EGLN3,
DNASE1L2, CDC6, VIPR1, MAP1LC3A, DFFB, BCL2L1, PTBP1, CX3CL1, AFP, ELAVL1, CDK1, CRYAB, BAG1, IL33, YY1, CSNK2A1, PDCD2, PTK2, FLT1, ITGB5, JUN, HSPD1, RIGI, EMP1, PANX1,
ITGAV, NFKB1, NPPB, CDKN1A, AKT1, PIDD1, CHEK2, EPB41L3, ATG4D, SPINK5, TNFAIP3, BCL2L12, SMPD1, ETS1, SMAD4, CASP9, TGM2, CASP1, PARP1, PPID, BACE1, UHRF1, MMP1, CD40, CCR3,
MAPK8IP1, CTSD, DAXX, DAP3, IL18, NUAK1, GZMM, MIR148A, HSP90AA1, LIG4, INSR, PYCARD, AKAP8, STK4, MEN1, CASP7, THBS1, FOXO3, MET, DBNL, IP6K2, JAK2, GFAP, LYN, FUT4,
TOP2A, PRNP, ATXN2, CASP2, TNF, HSPA5, SET, MAVS, MAPK14, BRCA2, CDKN1B, MT-CYB, PRKCZ, SIGLEC8, BIRC3, ESR1, RAD21, HSPA1A, SATB1, CAPN1, RIPK1, TNFSF14, NDRG1, SPTAN1, MIR30D,
CXXC4, BAK1, NCF1, TNFRSF1A, BECN1, CSTA, EIF3M, CASP14, SCG3, PRKCD, NOL3, STAT1, FADD, GABARAPL1, AIFM1, GGT1, MYC, LCK, HCLS1, PLA2G3, MMP9, SLC4A1, VEGFA, MCL1, E2F1,
CDKN2A, CASP6, PIAS1, PIK3R1, DDIT3, MAP3K1, CYCS, CTSB, CCL2, ADORA2A, MAPK8, SGMS1, CASP5, PRAM1, TNFRSF10B, MAPT, BAG3, DIABLO, HMGB1, MAGEA2, BIRC7, HIF1A, SPHK1, MDM4, FASLG,
IBTK, ACIN1, IFNG, NOD2, SMAD7, IL6, FBN1, KITLG, GNRH1, TNFRSF10A, CARD8, PARK7, MALT1, TP53, GORASP1, SNCB, ZBTB3, SRC, HTRA2, GOLGA3, TICAM1, TET2, ERN1, XBP1, MZB1,
MMP2, MAPK1, CASP8, CYLD, GNRH2, BCL2L11, NFATC4, PLAUR, IL1B, S100B, SERPINB9, CUX1, CDK5, FAM162A, SSTR2, SREBF1, CFLAR, BAG6, ATM, RIPK2, SP1, PTGS2, CXCL8, RAB5A, FOXN3,
IRF1, IGF1R, SSRP1, EGFR, IL10, ATXN3, FKBP8, PRKDC, BIRC8, FBXL20, FOXL2, CARD11, KDR, IL5, ALDH1A1, BID, TARDBP, DIDO1, PRKCE, ACVR1, PTK2B, CASP3, CTLA4, COPS6, PRTN3,
EIF2A, FANCD2, DYRK1A, ANXA5, ACBD3, BIRC5, SNCA, BCR, RET, GSK3B, MAP3K5
